Organism: Homo sapiens
Source: Harmonizome dataset GWASdb SNP-Phenotype Associations
Set type: phenotype
Association: gene-phenotype associations by manual GWAS curation
Measurement: genetic association by data aggregation from genome-wide association and other genetic association studies

Genes (16):
GAS7, TMCO1, FAT3, PKHD1, SLC30A8, PDE7B, LRRC4C, CSF1R, BMPR1A, RBFOX1, FOXP1, LOC100147773, SATB1, AFAP1, CRMP1, ATP8B5P

Gene set: abnormal intraocular pressure
An anomaly in the amount of force per unit area exerted by the intraocular fluid within the eye. (Human Phenotype Ontology, HP_0012632)
Link: http://jjwanglab.org/gwasdb/gwasdb2/gwasdb2/go_trait/HP:0012632
